Involuntary Quiver
Homo sapiens, DisGeNET, curated associations

UMLS: C1527384
Class: Sign or Symptom

Associated genes (9):
- ACHE (acetylcholinesterase (Yt blood group)): score 0.30; CTD; 1 papers
- ADORA2A (adenosine A2a receptor): score 0.30; CTD; 1 papers
- ADRB2 (adrenoceptor beta 2): score 0.30; CTD; 4 papers
- ATP7A (ATPase copper transporting alpha): score 0.30; CTD; 1 papers
- CHRM4 (cholinergic receptor muscarinic 4): score 0.30; CTD; 1 papers
- CYP2D6 (cytochrome P450 family 2 subfamily D member 6 (gene/pseudogene)): score 0.30; CTD; 1 papers
- HTR1A (5-hydroxytryptamine receptor 1A): score 0.30; CTD; 1 papers
- SCN8A (sodium voltage-gated channel alpha subunit 8): score 0.30; CTD; 1 papers
- TRH (thyrotropin releasing hormone): score 0.30; CTD; 2 papers
